regulation of SMAD protein signal transduction
Homo sapiens, Harmonizome dataset GO Biological Process Annotations 2023

Any process that modulates the rate, frequency or extent of SMAD protein import into the nucleus, i.e. the directed movement of a SMAD proteins from the cytoplasm into the nucleus. Pathway-restricted SMAD proteins and common-partner SMAD proteins are involved in the transforming growth factor beta receptor signaling pathways. (Gene Ontology, GO_0060390)

Link: http://amigo.geneontology.org/amigo/term/GO_0060390
Set type: biological process
Association: gene-biological process associations from curated gene annotations
Measurement: association by literature curation

Genes (28):
- BMP2 (bone morphogenetic protein 2)
- BMP4 (bone morphogenetic protein 4)
- BMP6 (bone morphogenetic protein 6)
- BMP7 (bone morphogenetic protein 7)
- BMPR1A (bone morphogenetic protein receptor type 1A)
- BMPR2 (bone morphogenetic protein receptor type 2)
- CCN3 (cellular communication network factor 3)
- CILP (cartilage intermediate layer protein)
- DAB2 (DAB adaptor protein 2)
- FAM89B (family with sequence similarity 89 member B)
- GDF5 (growth differentiation factor 5)
- JAK2 (Janus kinase 2)
- KIAA0319 (KIAA0319)
- LRP1 (LDL receptor related protein 1)
- NODAL (nodal growth differentiation factor)
- NUP93 (nucleoporin 93)
- OVOL2 (ovo like zinc finger 2)
- PBLD (phenazine biosynthesis like protein domain containing)
- PPARG (peroxisome proliferator activated receptor gamma)
- RBPMS (RNA binding protein, mRNA processing factor)
- SH2B1 (SH2B adaptor protein 1)
- SLC2A10 (solute carrier family 2 member 10)
- SMAD4 (SMAD family member 4)
- TGFB1 (transforming growth factor beta 1)
- TGFB3 (transforming growth factor beta 3)
- TGFBR1 (transforming growth factor beta receptor 1)
- VEPH1 (ventricular zone expressed PH domain containing 1)
- WWTR1 (WW domain containing transcription regulator 1)
